anaphase-promoting complex binding
Xenopus tropicalis, Gene Ontology annotations

Binding to an anaphase-promoting complex. A ubiquitin ligase complex that degrades mitotic cyclins and anaphase inhibitory protein, thereby triggering sister chromatid separation and exit from mitosis.

Identifier: GO:0010997
Synonyms: APC binding
Parent terms: is a protein-containing complex binding
Aspect: molecular function
Evidence codes: IBA biological aspect of ancestor; IEA electronic annotation

Genes annotated directly (4):
- cdc20 (cell division cycle 20): enables, IEA; IBA
- cdc20b (cell division cycle 20B): enables, IEA; IBA
- clspn (claspin): enables, IBA
- fzr1 (fizzy/cell division cycle 20 related 1): enables, IEA; IBA
